Organism: Mus musculus
Source: miEAA, GO Annotations indirect mature

microRNAs (18):
- mmu-miR-5098
- mmu-miR-709
- mmu-miR-344d-3p
- mmu-miR-214-3p
- mmu-miR-182-5p
- mmu-miR-466p-3p
- mmu-miR-342-5p
- mmu-miR-466b-3p
- mmu-miR-149-5p
- mmu-miR-150-5p
- mmu-let-7b-5p
- mmu-miR-466c-3p
- mmu-miR-155-5p
- mmu-miR-101a-3p
- mmu-miR-29b-1-5p
- mmu-miR-199a-3p
- mmu-miR-344e-3p
- mmu-miR-410-3p

microRNA set: negative regulation of superoxide anion generation (GO:0032929)
